# ChIP_MTF2_20144788

Organism: Homo sapiens
Source: Harmonizome dataset ESCAPE Omics Signatures of Genes and Proteins for Stem Cells
Set type: PubMedID
Association: gene-PubMedID associations by PubMedID of publication reporting gene signature
Measurement: association by data aggregation

Genes (2172):
EPHA8, PRIMA1, PARVA, PLEKHH3, GRIN2B, HOXA5, NOG, ADAMTS17, CYS1, IGFBPL1, PTPN14, CNTLN, RAMP1, CLSTN1, PPP3CA, BRINP1, ADAP1, PPP4R4, GSN, PRKCH, IRX3, MCOLN1, MAPT, MAFB, LRRC8C,
APCDD1, COL4A1, LBH, LANCL3, FEZF2, IL6R, EML3, LARP1B, LMX1B, AFAP1L2, ADAM12, CD34, NBL1, LAMC3, NALF2, MAPK8IP1, FRZB, NCS1, FBXW4, DLX4, GALNT7, CTDSPL, PHF2, PRKAR2A, LONRF3,
NFKB1, PLXNC1, PNMA2, GRAMD1B, MYORG, COL19A1, PKP1, WHRN, DHRS3, ABHD15, PCDHGA12, ARHGEF28, EYA4, MAL2, DES, ADRA2A, LRP3, PPIC, HHIPL1, GABRA2, PLEKHO1, ISM1, GALNT14, IL36R, EGFLAM,
DYSF, PCDHGB6, CNNM1, OXT, CA4, GFRA3, GAS2L1, LHFPL2, IGFBP7, OSMR, PPP3CC, MESP1, CDH13, KLHDC8A, DEGS2, GNAT1, ISLR2, CALN1, EFNB2, CD70, ASIC2, GYG1, ADGRA2, HENMT1, LMTK1,
FHOD1, POU3F4, GREM1, ACVR1, COL25A1, INSYN1, HRK, BHMT2, MARCKS, GJD2, AMER2, KCNC4, PLEC, RBM24, NOTCH2, PRKD1, DHH, FGFBP3, ARHGEF17, PLK5, HTR4, B4GALNT2, DGKG, PPP1R16B, PVALB,
DOK7, ARHGEF7, CDK10, ERBB2, PKNOX2, KCND2, RAB3IP, PGK1, CHRNA1, GCGR, IGF2BP2, HPS4, GPR37, FGD5, PAX1, PDX1, NHLRC4, BCL11A, LHX4, MYCBP2, HOXC6, CYP1B1, CMTM4, OTUD7A, KCNG3,
PLCB1, ECPAS, GATM, PCSK2, HPCAL1, FOXB1, EDN3, ADGRB1, REEP1, CNTN4, IKZF1, IL1RAPL2, ARHGEF10L, ARHGAP20, APBA1, NT5C1A, IRX4, ECEL1, DDA1, HIP1R, DIRAS2, PRM3, LHX2, NGB, GALNT6,
ARNT2, CDH20, POU3F3, PTPRM, CDH8, ARHGAP6, JPH1, CACNA1S, LYZL4, CEMIP, ANKRD63, METTL24, FZD3, FBLN5, GJA3, C15orf62, ADAP2, GFRA2, B3GALNT1, OTX1, BHLHA9, NEUROG2, FEZ1, COL4A2, DSP,
FLNC, PLCXD3, PPP1R14C, PGBDF, COL14A1, GALNT16, NRIP3, CAPN2, MMP14, BRINP2, IGDCC3, BMP1, CNR1, CYB5R4, HSPA2, GUCY1B1, LRRTM3, DLX6, ITGB8, ALK, PRP4K, ASPNAT, CORIN, GPR158, NCAM2,
LYZL6, DGKI, GADD45G, DUOXA2, ESRRA, PCDHB5, GABRA1, PRR15, PIK3CD, LTBP2, PTGER1, PIP4K2A, DUSP7, KRT18, GPC5, PDE6C, AAAS, GRID2, PCDHGB7, HTR6, CDH6, LRRC10, PAX4, GRIN3A, FAM131B,
PRKCE, MMP15, FGFR3, CSRNP2, HECW2, GBF1, LGI2, CADM1, MCUB, IRS4, ARFGEF3, GP1BB, CADPS2, NR5A1, MESP2, PDE1B, GNG8, NTM, PITX1, KLF4, MYL3, MEOX2, C1orf21, CCDC177, PTPRT,
PLEKHH2, LPL, OLIG3, BAD, FOXC2, NEBL, KLHDC2, EMID1, MAL, HTR1B, FREM2, PDZRN3, KIF12, JUND, PKIB, PHKG1, OVOL1, LYSMD2, ITGA3, PCDHGB4, HOXA11, LGR5, BATF3, ELOVL7, LMX1A,
GPR63, PAK5, EOMES, GNG11, CORO2B, CHRND, FOXD4, RAMP2, EPAS1, HS3ST3A1, EBF2, MCTP1, KCNJ8, CDPF1, PRKAG2, CUL9, BBC3, DRAM1, FBXO39, GABRA4, PCDHA11, ADD3, CIBAR1, PHOX2B, CABP7,
ADAMTS3, GHSR, PAQR9, HOXD1, PHF19, BCL2L11, FBLN7, FAM78B, FHOD3, MLLT3, HRH3, ID3, PCDHB4, PRICKLE2, RAB8B, MTHFSD, AGAP2, JPH3, GFRA4, ADRB1, KLHL30, AEBP1, CHSY3, MPG, DDIT4L,
DDN, PIANP, GPR12, HMGN3, ANO10, FAM53B, LGI3, AK5, CASR, NLGN1, PDLIM4, ACVR1C, PCDH1, CDKN1C, FBXL8, FHL2, PODXL2, BMP7, PRTG, DAAM2, MGAT4B, PRDM8, EMX1, DONSON, CIZ1,
NRP2, ADAMTS2, NRIP1, CACNG4, HTR7, PPP1R3D, NSMAF, FOXL1, FAM163A, C1QL1, NKX2-8, AGPAT3, ACE, NPY, LRATD1, FICD, CRTAC1, BRINP3, DYRK2, EFNA3, FOXE3, CARD10, ADM, NKAIN2, GATA4,
ESAM, COL26A1, PDE3A, OPRD1, FRAS1, MKX, METRNL, CLIC6, FRYL, CXCL12, KCNK12, KLHL40, CLIP4, HAPLN4, GRB10, MRPS23, ANKRD13B, GPR26, LHFPL3, CACHD1, RAB27B, CCR10, EBF4, HMX1, CAMK2D,
DKK1, P2RX5, KCNA3, PRKCA, FOXE1, CDH11, EPHA5, NPTXR, PREX2, INKA1, HS1BP3, TSLIG2, AKT1, JAM3, GFRA1, COL27A1, DNAJC22, NCMAP, ALDH1A2, HUNK, MAP6, ADAMTS20, RASEF, ASS1, HOXD12,
LUZP2, NRP1, MEIOC, NPAS1, PCDHGA8, CHRNB1, PKDCC, HMGA2, CELSR2, MAN1C1, PLIN5, POU3F1, LIMCH1, NUDT4, ERBIN, GNG10, PROSER2, EYA1, MAPK15, ENPP1, BMP8B, MEIS1, DMGDH, CHRM3, ARFGEF1,
PPP1R26, MEDAG, GPR142, MOXD1, OLIG1, NEGR1, PMAIP1, RBFOX1, GDA, HS2ST1, CHAT, MECOM, FOXA2, CPE, GBX2, DSCAM, LRFN2, ATP1B2, NFATC2, ALCAM, NPAS3, HTRA1, CLVS2, GPR101, GRIP1,
DPAGT1, PLXNA4, EBF1, MACROH2A1, CDH22, CERK, EPHB1, CDC14A, TMEM266, ADAM33, KCNT1, LEMD1, ITGA9, GPR27, NAB2, DOCK10, PDGFB, PLXNA2, PITX3, MN1, NALF1, SACK1F, NPB, CUX1, CLSTN2,
RAX, PTPRZ1, FSCN1, NACC2, FBXO44, ADCY8, FAM217B, NANOS3, FLRT2, AHNAK, DUSP2, EPHA3, GAS2L2, DENND11, INA, LEF1, GREB1, HCN4, PGBD5, SLC60A1, PGLS, ENOX1, EMX2, ADAM11, ADRA2B,
NTRK3, ATP10A, EFHD1, PPM1E, ESPN, BPIFB6, NELL2, FZD4, PKDREJ, NUAK1, DAGLA, FOXF1, NDUFA13, LPAR3, BEND7, MSI1, DLL1, GALNT18, HES2, GRID1, CILP2, CA7, LHX9, LHX6, B4GALNT1,
PROX1, ANKRD13D, FBXO16, RDH10, PTPN5, MXI1, GPAT3, PPM1L, GDPD1, B2M, MINAR1, NRG3, BMI1, ANKRD33B, EVA1C, MICALL1, KCTD1, KCTD21, FGF18, ANKS6, ANO5, FGF5, CDC14B, MYRIP, EPHA4,
ANPEP, IRX5, HIC1, PCDHA10, ADGRV1, COLGALT1, CADPS, LATS2, CACNG2, GPR176, HRH1, PLIN4, CPEB1, BCOR, LTB4R, FITM2, PCSK9, KCNJ11, EN1, OXTR, NRCAM, MC4R, LBX1, PCDHGA5, FLT3,
GPR146, INSRR, AMN, HOXB8, HSF4, HOXD3, CITED1, IHH, LPAR1, HPSE, PDE3B, AR, MARK1, INTS15, CORO6, EFNA1, KCNAB3, KNDC1, CHST15, CRHR1, PHOX2A, BORCS5, GFOD1, GRP, PRDM6,
ALX4, ADAD1, DNAH11, BCL6, PITX2, KCNS2, MRPL34, ANTXR2, FOXC1, PCDHA5, FBN1, RAP2B, CRLF1, DPF3, NR2E1, MAPK12, PTPRU, GPR179, CLDN23, CBLN4, GABRG3, PRSS46P, EPHX4, KY, INHBA,
CACNA2D3, PDE11A, ABHD10, KCNQ2, FOXQ1, EDNRA, BMAL1, NES, CBFA2T3, HOXC8, SHISAL2B, FGF11, HDGFL3, BDNF, ADGRB3, PARD3B, ICA1, LOC646862, ASTN1, HOXB13, PEAR1, KCNH3, CRYBG1, MRI1, EGR1,
PTPRE, TENT4A, PAQR4, GIT1, CABP1, HECTD2, HOXB3, LIPG, PARM1, NTF4, POLR1C, CAMK2N1, PON2, AFF1, B4GALNT4, HTRA3, PTPRJ, C6orf118, DNM1, NPAS2, AMPD3, IFFO2, CAMK2N2, GRIK1, ALDH5A1,
NTNG1, C1QL2, PCDHGA10, ISL2, GOLGA8A, IGFBP4, LRRN4, KCNJ12, KLHL14, ESX1, IGF2, PCDHB14, PLPP4, LGALS12, COL12A1, FZD1, P2RY2, HS3ST1, OVOL2, BACE2, PLCL2, NKX2-3, ARRB1, CYP26B1, HS3ST3B1,
DPP4, PALM2AKAP2, GALR2, ATOH7, LRRC10B, NKX2-2, DKK2, CACNA2D1, RAB31, BMP2, HLX, GAB1, MMS19, NAV1, ELAPOR2, NKX6-1, CRMP1, LGALS3, CAMKK1, HELT, ASIC4, E2F6, ABCC3, HEYL, KCNK13,
GPR135, KIF26A, MEIS2, KCNG4, MAD2L2, NEXN, CPNE2, KCNA6, LRP8, MLXIPL, HOXC9, DMRTA1, FAM234B, NBEA, DCDC2, FAM131A, C1QTNF4, PCGF1, COL4A3, PIGT, DBX1, GPLD1, HS3ST6, BOC, RAPGEF3,
BARHL2, CXCR4, PLAAT1, PCDHB17P, CGAS, PCDH18, PHLDA2, DAPK1, IL17RA, CNPPD1, ADRA1A, CCDC3, PRDX5, FAM184A, APLP2, BBX, NKX1-2, LORICRIN, PXDC1, RCSD1, PIP5K1B, ISOC1, PLK3, PCDH19, ACOT6,
HOXA9, COLGALT2, DEF8, CHST7, KCNK3, NKD2, MAN1A1, MBOAT1, PGCKA1, MTUS1, HOXA13, PFDN4, APLN, GCAT, FGFR2, PACSIN1, CWH43, BSN, NOL4, FGFR4, CCIN, KIF26B, ENDOD1, DCLK1, KIAA1755,
GNG12, CELF6, BCAN, ENTREP2, AFF2, PCDH8, DENND2D, KLHL1, PHF24, EEF1D, NKX2-6, NCALD, PEX6, BMP6, HCRTR2, CDC42EP3, ESRP2, PPM1H, PLXND1, FAT4, HOMER2, KRT1, ANKH, RBM28, CDH2,
DOCK8, KCNJ6, FAF1, KCNA2, NEUROD2, COASY, NAV2, ADORA1, ACAD11, AMIGO1, MGLL, EXOC3L4, KCND3, PDCD2, NPR2, HOXD10, BAZ1A, COL5A1, KANK4, HSPA4L, OPCML, CREG2, BCL2, HOXA10, CHRD,
NECAB1, FOSL1, PRDM14, PLD5, AJM1, GALNTL6, PDE5A, GEMIN7, PID1, CSMD3, HTR1F, FEV, HES5, BCL11B, AARD, HOXD4, MDGA1, LRFN5, PCDH11X, EMP2, RCOR1, PCDHA6, HOXA1, MAP6D1, HOXD8,
COL9A3, INSL3, HLA-A, KCTD12, ASCL1, GHR, MYPOP, ABLIM3, DUSP5, CHRNA5, MRS2, CRABP1, LRRN1, NINJ1, PPL, COL23A1, DOC2B, RASL10A, LRRC3B, NKX3-2, KLHL15, HOXD11, RAI2, CCDC92, FRMPD1,
NPPC, FGF16, DACT1, INHA, BMAL2, MTMR10, MRC2, CLDN3, KCNS1, CAMK1D, CD14, HS6ST3, TMEM121B, MCIDAS, EPHA7, ITGA11, IL7, CYGB, NPTX1, PAX6, FXYD5, GALNT10, PTPRO, NR3C2, FOXA1,
H1-0, CCR9, HS6ST2, HBEGF, ASIC1, GATA6, DACH1, DNER, FAM163B, R3HDML, NFIA, EIF4E3, BRSK2, OLFM2, MAP3K5, AVEN, PCDHA9, GRM1, ADCY7, ABCC8, PCDHA12, LSAMP, B4GALT4, NPTX2, LARP6,
LHPP, NPNT, ATF3, DNMT3A, RASL11A, IL13, ESYT3, LBX2, MCAM, GJD3, CGNL1, LMO1, POU3F2, CNOT6L, KIF1A, PRKG1, RELN, ADRA1B, ARMC12, POLR3GL, MIA2, QRFPR, OSR2, NKD1, FOXF2,
PPP2R2B, BACH2, CDX2, PTPDC1, C1orf115, PRLHR, HOXC10, ELAC1, FGF13, EDARADD, HMX2, CHMP2A, CD83, AP5B1, GRIA2, CBX4, LYL1, ADAMTS19, DLX3, HHEX, CCN1, GIPC2, FKBP1A, GSG1L, EMILIN2,
BTAF1, INKA2, HLF, ONECUT2, GDPD5, CACNA1E, RASSF5, NEURL1B, CASKIN1, PPP2R5D, DAB1, FNDC4, NDRG1, ADCYAP1R1, GRIA4, KGD4, GSE1, ABTB2, ERICH1, ADRA1D, MLLT10, PENK, C2CD2, HS3ST5, GCHFR,
PTPRB, PITPNM1, FNDC5, GPR88, GREM2, PRMT8, GALR1, ABHD5, KCNC2, GMFB, GDF10, GPR150, OAF, FIGN, ABCB4, PYGO1, HMX3, HES7, MLX, AGO4, DGAT2, PLPP6, PTCH1, KBTBD2, IGFBP5,
KCNK2, LY6H, PARP8, ARSB, GRIN2A, HEY2, NAGS, BMPR2, GNAL, JPH4, HCN1, CSGALNACT1, MRAS, NKX2-5, DGAT1, EVX1, GLCCI1, MAB21L2, KCNV1, REM1, CHST8, DCTN3, POLR1B, COL4A4, ANKRD10,
CLRN3, EXTL1, NLRP6, RASGEF1C, CPNE7, KCNA7, CSF1, DCBLD1, GPM6B, LHX5, ARSI, LOX, HEG1, PCDHGA9, DRC2, HTRA4, GLIS3, CLDN5, DENND5B, PODN, RASSF10, HOXA6, CDH7, DRGX, PBX4,
DGKK, NPDC1, CCND2, ITPRIPL2, PDE10A, PCDHGA11, PSMB8, HSPA1B, CD109, DLX2, MAPK14, RBPJL, GCKR, LGI4, NEFL, NEFH, NOD1, GABRA5, C18ORF21, LEPR, DOK1, FSD2, PIM1, PTGER2, GPR149,
DRAXIN, NAP1L5, ATP2A3, COX19, NXN, NR2F1, PCDHB19P, NHERF4, MMP17, HES6, ANK1, HOXC11, MACIR, EPHA6, LFNG, CDH4, ATP8B1, PAPOLB, CCDC69, COL15A1, NOL3, KCNQ5, LRP2, HLA-DQB1, HHIP,
FOXJ2, COLEC12, LMF1, IFIH1, CAVIN3, GLRB, OLFM1, PHACTR2, NRGN, HOXB5, DTX1, ADGRL3, CNNM3, RAI1, DRD4, DLGAP3, APBB1IP, GSX2, HOXD13, BLVRB, PTBP3, MLST8, HDAC7, KCNA1, ELFN2,
ARHGEF26, PHLDB2, BDP1, PCDHGB3, LOC101928991, CACNA1G, RAB20, NETO2, NRAP, ASTN2, MFSD2A, FGF20, PCDHGB2, PHLDA1, P2RY6, EID2, KCNK6, CDK14, ACOT1, DMRT1, ANTXR1, ADCY1, PLCL1, CSNK2A1, HOXC4,
OCLN, PRRT4, ASAP2, KCNQ3, CHPT1, CLDN10, NR4A2, ATP12A, ASPDH, MSX2, PLSCR4, PIGQ, KCNJ3, ADCY6, FJX1, GALNT3, FGF3, C9orf50, EFNB1, EREG, GNA14, OPALIN, NOTUM, MSC, ADAMTS5,
PHLDB1, ANKRD34B, FAM171A1, B3GNT5, ITPR2, CBR3, CDX1, DLEU7, AMIGO2, KCNH1, C3orf70, BARHL1, CPM, NR2F2, LAMP5, EID1, C21orf91, CACNB4, CCBE1, N4BP2L1, MBP, BAIAP2L1, PTGER3, FOXO1, FRMD3,
OTOP1, FGF2, BMP4, CBX8, AHCY, NTF3, MVB12B, PTF1A, KCNK15, P2RY1, MANSC1, FOXG1, FAXC, DTX4, CLMP, RAP1GDS1, KREMEN2, GLDN, LST1, LRRTM1, HOXC12, DLX1, ELOVL4, HOXC5, BCORL1,
IQCF3, CBLN2, LHX1, APP, DDAH1, RAB40B, NIN, LHFPL4, EIF5, KCTD8, MAF, KCNC1, FIBCD1, FAM78A, PMEPA1, NDUFAF3, EPHB2, AREG, CACNA1I, BUB3, NR4A3, FAR2, HTR5BP, MOCOS, ELFN1,
P3H2, ITPKB, KCNK9, RAB6B, OSBPL6, NPHS2, MPDZ, GALNT13, BARX2, LTBR, PALM3, IGF2R, GAS1, NTSR1, AVP, LRRC75B, NRXN2, PCDHAC2, PRDM16, NELL1, AATF, NCAM1, PTPRA, PFKFB3, RAB15,
FFAR4, PDE8A, PTGER4, KRT83, EGR2, EML1, PAPPA, KCNS3, ALG3, ARHGAP31, ATP11A, CTIF, MATN4, PXDN, IQSEC2, PROK2, FLI1, LHFPL6, NFKBIE, EGR3, LRAT, PTCHD1, KCNJ4, ITGA7, PELI2,
MORC4, KBTBD13, PRM2, PRKCB, GRIK3, POPDC3, KCNMA1, CHRM1, LTB, GKAP1, IRF8, ATOH8, KCNE5, ESYT2, CYP24A1, FOXB2, MECR, DMRT3, MAEL, ATXN1, ENTREP1, RASGRF1, L3MBTL4, ABCG4, PPARGC1B,
GDF7, IRX2, ID4, HOXD9, CPNE5, NT5M, PPARG, DUSP4, C1QL4, CADM2, CDK6, FGF14, PANX2, FAM110D, LYN, BTN1A1, ECE2, NXPH4, PCDHA4, ARHGAP29, ASTL, PTX3, C19orf53, MYNN, COPS3,
GPR84, GNAS, ARHGEF15, IGF1R, GPR50, NEUROD1, DPYSL4, LDLRAD4, ADAMTS1, PPP2R5A, FXYD7, POPDC1, GRM4, B3GALT5, ETV3, CXCL14, PLEKHA2, FRMD6, KEAP1, DSCAML1, GNAI1, DUSP15, IRX6, IRF2, DLK1,
KLRG2, PRKCQ, ABTB3, LRIG1, PCDHB3, GCH1, GATA2, ADAMTSL5, GYPC, LYPD1, HSF5, FBXL7, DUSP9, DOCK3, MDFIC, ARID3A, BMPER, PDIA2, ARHGAP26, LRRK1, IER5, NTN4, DPH1, APOLD1, IMPDH1,
NIPAL2, PPP2R2C, CALCR, PDS5B, PDGFRA, OTP, PTHLH, KCNJ14, N4BP2L2, NFIB, MINDY2, HABP4, MANEAL, FOXL2, ADCY2, NTNG2, ACTR5, GSX1, PDE4A, CSNK1E, PITPNM3, PRKG2, CEBPA, PAX8, ADHFE1,
MAN2A1, HOXB2, FZD2, HS3ST2, PTGDR, BNC1, KCNB1, FBXO32, SHISAL2A, FZD6, BIK, KBTBD12, PLPPR5, NSUN7, RAB3B, NEUROG1, RALYL, HOXB6, GABRB1, NKAIN3, CDC42SE2, LTK, JUN, GDNF, DMBX1,
EGR4, MSX1, INSM1, LOXL1, RAPGEF4, PLAGL1, GRM3, ARX, LRRC7, LRRC4, PNMA8B, FOXO6, RARB, PPBP, APBA3, ACP7, NR3C1, GLRA1, FZD9, FOSL2, FAM43B, COMP, PDGFRB, IGSF21, KIR3DL2,
CASZ1, PRDM12, KISS1, CNIH3, DNAAF2, CIDEA, AQP5, EN2, NRARP, DIO3, HOXA2, BHLHE40, LAMC2, PDLIM2, GATA5, NPY2R, HSD17B1, DGKH, FERMT1, DLX5, GAB2, HNF1B, KRT8, MAP3K21, CNKSR2,
KL, MZB1, CD24, JHY, DPP10, SHTN1, PDGFA, RAB2A, DIPK1C, AKAP13, DNAAF9, GPR83, FXYD1, CLCF1, GNG4, IMP3, IRAK3, EDIL3, CXCL16, FAM241A, DBNDD2, JAZF1, CDC42EP1, KLHDC1, C2CD2L,
ARHGAP10, DNAJB3P, GPRIN1, FAM110C, ACR, RDH5, EGFR, NKX6-2, FLT1, CDK8, CAP2, POU4F1, LGR6, ADCY3, HIVEP2, MUC5B, ADAM22, CXXC4, KCNH5, CASP7, CPNE8, ALX1, INSM2, MFHAS1, MIXL1,
DLK2, PHLPP2, DRD5, PRRX1, POU4F3, CREG1, MCHR1, EPB41L1, DUSP8, HTR1D, HOXA3, L3MBTL3, FOXD3, RAVER2, FMNL1, NAB1, MB21D2, LRG1, EML6, HCN2, ARL4C, PGR, NGF, PMP22, CAVIN1,
RAP1GAP, FGF12, PARD6G, DUSP26, GLIS1, NAE1, MMP24, LTB4R2, AXIN2, GDF6, COMMD3, ARHGDIG, PIGZ, MAMDC4, ANKRD34A, CNTNAP1, AQP6, NHS, IKZF3, KAZALD1, B3GAT2, CDKN2C, BIN1, POU2F3, GUCY2EP,
KCNN2, GJB2, FOXI2, NFE2L3, PAX7, PODXL, MATK, HTR2C, EIF5A2, DMRT2, PCDH7, NTRK1, C12orf56, ITGA1, CCDC158, IL20RA, CACNA1D, KDELR3, CYP26C1, APBB2, GLI3, EPHX3, IGFBP3, LRRFIP1, PSMB9,
GRM7, CRYBA2, CFAP65, JCAD, CD302, OTX2, P4HA2, CYP46A1, CA8, PLEKHG3, MPPED1, CCKBR, HOXA4, ALX3, CCK, NOS1AP, ARID3C, C11orf87, ARG2, CHST2, PXYLP1, HMGB3, BMP3, ELMOD1, BAIAP2,
OBSL1, DZIP1L, ICA1L, FHDC1, CFTR, NTN3, ADCY9, GRIK2, MAB21L1, CYP4B1, KIT, PAX5, CDH3, HTR1A, ERBB4, POU4F2, PRSS23, IGDCC4, CACNA1H, ANKRD53, LRRK2, MYOD1, CADM3, CACNA1A, EVX2,
FUT4, JAK2, PBX3, NEUROG3, MACF1, MLF1, GPR6, BSX, FOXS1, MTO1, ATAD2B, KCTD15, FADS3, PCDH10, CNNM4, HHAT, ADORA2A, EDEM1, HRH2, DAB2, NFIX, NKX2-1, EPB41L3, PIK3AP1, ETNK2,
GOLGA4, FURIN, CHRDL2, ACTRT3, CACNA2D2, PCDH17, LTBP3, PEX2, CDH16, R3HDM4, NT5E, IFT172, DLL4, HIVEP3, CELF4, MTX1, HOXB1, KIAA1549L, ISG15, CASP8, NDN, MSRB3, FRAT1, MYO16, CXCL1,
NDNF, GPRC5B, IRF5, CRIM1, PPP1R9B, ATP2B3, INHBB, CHRNA3, PRR16, GABRD, CEBPD, GPR108, ABHD8, CXCL5, CAV1, ID2, GJB6, NTRK2, PDE4DIP, FAAH, NFATC1, PRICKLE1, C5orf47, NRK, CTNND2,
HIPK2, MBNL1, NKX3-1, FTCD, CHST11, MNX1, COL2A1, CAMK4, ANKRD44, OLIG2, CSMD1, HOXB9, IL10RB, ABCB8, KCNK1, MYB, HOXB7, GRM8, HOXC13, PPFIA2, ACSS1, NTN1, ADGRG6, CITED4, ADAMTS15,
BNC2, PAG1, BICC1, CEBPB, KIF3A, LYPD6B, ACVRL1, IRF4, HOATZ, PHPT1, LMO2, HAND2, PCDHB11, ITPKA, FBN2, CGRRF1, BARX1, HOXA7, FST, ADAMTS18, ARHGAP24, DRD1, COL13A1, IL15RA, PDIA5,
CYP26A1, ADCY5, NECTIN1, ADAMTS7, HOXB4, KLHL23, ATOH1, DMRTA2, ICAM5, FGF8, PLLP, KCNMB4, LHX8, KITLG, GRWD1, NCAN, RBP4, PRSS12, PER2, GNAQ, ADRA2C, PTK2, GAS6, NSG1, KCNF1,
CELSR1, RASGRF2, BAHD1, ANKRD27, MAP3K8, CHD7, C1QL3, CUEDC1, PANK4, ACKR5, GPRC5C, JDP2, ATP1A3, MYO5B, CAMK2B, DLGAP2, CYBRD1, HGSNAT, CRTC3, IGFBP6, FSD1L, AJAP1, MCC, ALOXE3, ITGB4,
CDK5R2, IRX1, CABLES1, TLCD3A, BHLHE41, PHF13, CH25H, PAX9, ONECUT3, HIVEP1, RAP1GAP2, BLOC1S1, GPR156, EMILIN3, NXPH1, LOXL3, HIPK3, ASCL2, MTARC1, PLBD1, MAPKAPK2, PGM5, ALDH1A3, MFAP3L, EBF3,
KIF7, MUC1, FBXL15, COCH, ONECUT1, ESS2, PFN3, KIRREL3, CLIP1, ADAMTS8, EFR3B, NGEF, MFSD6, LIN7A, FOXP2, PANX1, CAV2, FNDC3B, PTH1R, DOK6, CLGN, AP1G2, FA2H, DCAF12L2, CHD3,
KHDRBS2, DYNC1I1, GFI1, NTSR2, GPR45, GPC1, KCNK4, LAD1, ADGRG5, DPP6, DNAJA4, CIDEB, FZD8, PDXK, CRHBP, DOP1B, NPR3, PRRX2, MARVELD3, PRDM13, HMCN2, ACHE, PRM1, EPB41L4B, FBXO41,
HAND1, JOSD2, GSC, AFAP1L1, NETO1, INTU, NTMT1, FARP1, ADGRG1, CHRNA4, BHLHE23, COBLL1, PLAAT5, GALNT12, PLPPR4, NGFR, LRRC26, ATP6V1C2, DGKZ, MAFA, CPD, FAM171B, CLEC2L, PTPN9, MPP3,
POGK, FOXO3, CNRIP1, ACAN, GOLIM4, EGLN1, PCDHGB5, KDR, PPP1R1B, GRB14, CYFIP2, MACROH2A2, AQP3, ILF2, CPEB2, PCDHGC4, FAM181B, ASAP1, CCNO, FOXD2, CDKN2A, BEND6, HAS3, PLK2, FOXD1,
B3GNT9, APBA2, CTTNBP2, EPS15, PIWIL4, ETV4, LRRC32, ATP2B1, RASL12, BCR, KCNIP1, FSTL4, AKT1S1, ITGB3, AIF1L, ME1, KHDC3L, BAHCC1, FGF9, FBP1, ARHGAP9, PCDHA2, CHSY1, NPR1, CCDC85A,
CMTM8, GRIN2C, LRRN2, GUCA1A, GPC6, GP5, BHLHE22, PAX2, PCDHB18P, GAD1, CHST3, PRR18, PRPH, PHLDB3, PCDHB15, BOLL, NEFM, LPGAT1, DUOX2, PROKR2, CHD5, GATA3, CD248, ATP2B2, FZD10,
MAMLD1, PCDHGC5, PERP, OSR1, KCNQ4, GAD2, COL8A2, GXYLT2, AVPR1A, CACNB2, HR, DCLK3, CNTROB, NRN1, GBX1, DCAF12L1, EDNRB, MTUS2, AMFR, PCDHA1, KCNN1, NCKAP5, JAG1, GIPC3, NFIL3,
PCDHA3, ABHD3, NKX2-4, CBLN1, GABBR2, MEGF11, MDGA2, MALT1, NHLH2, HPN, COL24A1, PAX3, BFSP1, LRP1B, ADGRB2, EFNA5, FLT4, PARP12, PAQR5, PROM1, ISL1, IRS1

Study: PMID:20144788
